# PMC5731705-pone.0189664.s004.xlsx-DN Vs Null-GO 0006928

Organism: Homo sapiens
Source: Enrichr library Rummagene signatures
Set type: gene sets mined from supplementary tables of open-access papers
Resource: https://rummagene.com/

Labelled down (126):
- ACE (angiotensin I converting enzyme)
- ACTC1 (actin alpha cardiac muscle 1)
- ACVRL1 (activin A receptor like type 1)
- ADAM15 (ADAM metallopeptidase domain 15)
- AJUBA (ajuba LIM protein)
- ALCAM (activated leukocyte cell adhesion molecule)
- ANGPT1 (angiopoietin 1)
- ANK2 (ankyrin 2)
- APOD (apolipoprotein D)
- APOE (apolipoprotein E)
- ARID2 (AT-rich interaction domain 2)
- ATOH8 (atonal bHLH transcription factor 8)
- BCAS3 (BCAS3 microtubule associated cell migration factor)
- BDKRB1 (bradykinin receptor B1)
- BDNF (brain derived neurotrophic factor)
- CCBE1 (collagen and calcium binding EGF domains 1)
- CCL2 (C-C motif chemokine ligand 2)
- CCNYL1 (cyclin Y like 1)
- CCNYL2 (cyclin Y like 2 (pseudogene))
- CCNYL3 (cyclin Y like 3 (pseudogene))
- CD47 (CD47 molecule)
- CDH2 (cadherin 2)
- CDKN1B (cyclin dependent kinase inhibitor 1B)
- CH25H (cholesterol 25-hydroxylase)
- CITED2 (Cbp/p300 interacting transactivator with ED-rich tail 2)
- CKLF (chemokine like factor)
- CYGB (cytoglobin)
- DAB1 (DAB adaptor protein 1)
- DDR1 (discoidin domain receptor tyrosine kinase 1)
- DYNC2H1 (dynein cytoplasmic 2 heavy chain 1)
- EFNB1 (ephrin B1)
- EGR2 (early growth response 2)
- EMP2 (epithelial membrane protein 2)
- EPHA2 (EPH receptor A2)
- EPHA5 (EPH receptor A5)
- EREG (epiregulin)
- F3 (coagulation factor III, tissue factor)
- FAP (fibroblast activation protein alpha)
- FAT1 (FAT atypical cadherin 1)
- FLT1 (fms related receptor tyrosine kinase 1)
- FMN2 (formin 2)
- FOXF1 (forkhead box F1)
- GLI2 (GLI family zinc finger 2)
- HAS2 (hyaluronan synthase 2)
- HMOX1 (heme oxygenase 1)
- HSD3B7 (hydroxy-delta-5-steroid dehydrogenase, 3 beta- and steroid delta-isomerase 7)
- HSPB1 (heat shock protein family B (small) member 1)
- ICAM1 (intercellular adhesion molecule 1)
- ID1 (inhibitor of DNA binding 1)
- IER2 (immediate early response 2)
- IFITM1 (interferon induced transmembrane protein 1)
- IFITM3 (interferon induced transmembrane protein 3)
- IFT81 (intraflagellar transport 81)
- IGFBP5 (insulin like growth factor binding protein 5)
- IL1B (interleukin 1 beta)
- IL6 (interleukin 6)
- IRS2 (insulin receptor substrate 2)
- ITGA1 (integrin subunit alpha 1)
- ITGA11 (integrin subunit alpha 11)
- ITGA4 (integrin subunit alpha 4)
- KIF26B (kinesin family member 26B)
- LAMA2 (laminin subunit alpha 2)
- LCP1 (lymphocyte cytosolic protein 1)
- LDB1 (LIM domain binding 1)
- LDB2 (LIM domain binding 2)
- LHX9 (LIM homeobox 9)
- LRP5 (LDL receptor related protein 5)
- MAPK8IP3 (mitogen-activated protein kinase 8 interacting protein 3)
- MCAM (melanoma cell adhesion molecule)
- MDK (midkine)
- MDM2 (MDM2 proto-oncogene)
- MEOX2 (mesenchyme homeobox 2)
- MGARP (mitochondria localized glutamic acid rich protein)
- MIA3 (MIA SH3 domain ER export factor 3)
- MIF (macrophage migration inhibitory factor)
- MMP12 (matrix metallopeptidase 12)
- MYLK (myosin light chain kinase)
- NCAM1 (neural cell adhesion molecule 1)
- NEXN (nexilin F-actin binding protein)
- NGFR (nerve growth factor receptor)
- NISCH (nischarin)
- NR2F2 (nuclear receptor subfamily 2 group F member 2)
- NRG1 (neuregulin 1)
- NTN4 (netrin 4)
- OGDH (oxoglutarate dehydrogenase)
- OSBPL8 (oxysterol binding protein like 8)
- PAK1 (p21 (RAC1) activated kinase 1)
- PDE4B (phosphodiesterase 4B)
- PHLDB2 (pleckstrin homology like domain family B member 2)
- PLAT (plasminogen activator, tissue type)
- PLCG1 (phospholipase C gamma 1)
- PREX1 (phosphatidylinositol-3,4,5-trisphosphate dependent Rac exchange factor 1)
- PTGS2 (prostaglandin-endoperoxide synthase 2)
- PTN (pleiotrophin)
- PTPRJ (protein tyrosine phosphatase receptor type J)
- PTPRK (protein tyrosine phosphatase receptor type K)
- PTPRM (protein tyrosine phosphatase receptor type M)
- RAC2 (Rac family small GTPase 2)
- RARRES2 (retinoic acid receptor responder 2)
- RERE (arginine-glutamic acid dipeptide repeats)
- RIGI (RNA sensor RIG-I)
- SDC4 (syndecan 4)
- SEMA3A (semaphorin 3A)
- SEMA3B (semaphorin 3B)
- SEMA3D (semaphorin 3D)
- SEMA3F (semaphorin 3F)
- SEMA4B (semaphorin 4B)
- SEMA5A (semaphorin 5A)
- SFRP1 (secreted frizzled related protein 1)
- SFRP2 (secreted frizzled related protein 2)
- SIX1 (SIX homeobox 1)
- SIX4 (SIX homeobox 4)
- SLC7A11 (solute carrier family 7 member 11)
- SRPX2 (sushi repeat containing protein X-linked 2)
- SULF1 (sulfatase 1)
- TGFB1 (transforming growth factor beta 1)
- THBS4 (thrombospondin 4)
- TNFAIP6 (TNF alpha induced protein 6)
- TNS3 (tensin 3)
- TP53INP1 (tumor protein p53 inducible nuclear protein 1)
- TSPO (translocator protein)
- TYRO3 (TYRO3 protein tyrosine kinase)
- UCHL1 (ubiquitin C-terminal hydrolase L1)
- WNT5A (Wnt family member 5A)
- ZC3H12A (zinc finger CCCH-type containing 12A)
- ZSWIM6 (zinc finger SWIM-type containing 6)

Study: PMC5731705
